Organism: Mus musculus
Source: MSigDB 2026.2.Mm, GO biological process

Members (114):
- Abcc2 (ATP-binding cassette, sub-family C member 2)
- Abcc9 (ATP-binding cassette, sub-family C member 9)
- Agtr1a (angiotensin II receptor, type 1a)
- Agtr1b (angiotensin II receptor, type 1b)
- Akr1c20 (aldo-keto reductase family 1, member C20)
- Akr1c6 (aldo-keto reductase family 1, member C6)
- Aqp1 (aquaporin 1)
- Ar (androgen receptor)
- Arid5a (AT-rich interaction domain 5A)
- Arsa (arylsulfatase A)
- Arsb (arylsulfatase B)
- Ash2l (ASH2 like histone lysine methyltransferase complex subunit)
- Bcas3 (BCAS3 microtubule associated cell migration factor)
- Car2
- Cav1 (caveolin 1, caveolae protein)
- Ccnd1 (cyclin D1)
- Cd24a (CD24a antigen)
- Cdk12 (cyclin dependent kinase 12)
- Cited1 (Cbp/p300-interacting transactivator with Glu/Asp-rich carboxy-terminal domain 1)
- Cited2 (Cbp/p300-interacting transactivator, with Glu/Asp-rich carboxy-terminal domain, 2)
- Cited4 (Cbp/p300-interacting transactivator, with Glu/Asp-rich carboxy-terminal domain, 4)
- Cldn18 (claudin 18)
- Crh (corticotropin releasing hormone)
- Crhbp (corticotropin releasing hormone binding protein)
- Ctnna1 (catenin alpha 1)
- Ctnnb1 (catenin beta 1)
- Cyp27b1 (cytochrome P450, family 27, subfamily b, polypeptide 1)
- Dhh (desert hedgehog)
- Ep300 (E1A binding protein p300)
- Epo (erythropoietin)
- Esr1 (estrogen receptor 1 (alpha))
- F7 (coagulation factor VII)
- Gata3 (GATA binding protein 3)
- Gata4 (GATA binding protein 4)
- Gata6 (GATA binding protein 6)
- Gba1 (glucosylceramidase beta 1)
- Ghrhr (growth hormone releasing hormone receptor)
- Ghrl (ghrelin)
- Gli3 (GLI-Kruppel family member GLI3)
- Gstm5 (glutathione S-transferase, mu 5)
- Hmox1 (heme oxygenase 1)
- Hoxa10 (homeobox A10)
- Hoxa11 (homeobox A11)
- Hsp90aa1 (heat shock protein 90, alpha (cytosolic), class A member 1)
- Hspd1 (heat shock protein 1 (chaperonin))
- Igfbp2 (insulin-like growth factor binding protein 2)
- Kcnma1 (potassium large conductance calcium-activated channel, subfamily M, alpha member 1)
- Kmt2d (lysine (K)-specific methyltransferase 2D)
- Krt19 (keratin 19)
- Mapk1 (mitogen-activated protein kinase 1)
- Mdm2 (MDM2 proto-oncogene)
- Mir125a (microRNA 125a)
- Mir125b-1 (microRNA 125b-1)
- Mir126a (microRNA 126a)
- Mir142 (microRNA 142)
- Mir143 (microRNA 143)
- Mir145a (microRNA 145a)
- Mir146 (microRNA 146)
- Mir148a (microRNA 148a)
- Mir18 (microRNA 18)
- Mir195a (microRNA 195a)
- Mir206 (microRNA 206)
- Mir207 (microRNA 207)
- Mir223 (microRNA 223)
- Mir297-1 (microRNA 297-1)
- Mir3065 (microRNA 3065)
- Mir338 (microRNA 338)
- Mir451a (microRNA 451a)
- Mir466 (microRNA 466)
- Mir466b-1 (microRNA 466b-1)
- Mir466b-2 (microRNA 466b-2)
- Mir466b-3 (microRNA 466b-3)
- Mir466b-8 (microRNA 466b-8)
- Mir466c-1 (microRNA 466c-1)
- Mir466e (microRNA 466e)
- Mir466p (microRNA 466p)
- Mir486 (microRNA 486)
- Mir493 (microRNA 493)
- Mir574 (microRNA 574)
- Mir672 (microRNA 672)
- Mir708 (microRNA 708)
- Mirlet7e (microRNA let7e)
- Mme (membrane metallo endopeptidase)
- Mmp14 (matrix metallopeptidase 14 (membrane-inserted))
- Mmp2 (matrix metallopeptidase 2)
- Mstn (myostatin)
- Naip1 (NLR family, apoptosis inhibitory protein 1)
- Naip2 (NLR family, apoptosis inhibitory protein 2)
- Naip6 (NLR family, apoptosis inhibitory protein 6)
- Nos1 (nitric oxide synthase 1, neuronal)
- Ocstamp (osteoclast stimulatory transmembrane protein)
- Oprk1 (opioid receptor, kappa 1)
- Pelp1 (proline, glutamic acid and leucine rich protein 1)
- Prkaa1 (protein kinase, AMP-activated, alpha 1 catalytic subunit)
- Rara (retinoic acid receptor, alpha)
- Rbbp5 (retinoblastoma binding protein 5, histone lysine methyltransferase complex subunit)
- Rcan1 (regulator of calcineurin 1)
- Sfr1 (SWI5 dependent recombination repair 1)
- Sfrp1 (secreted frizzled-related protein 1)
- Slc34a2 (solute carrier family 34 (sodium phosphate), member 2)
- Slco1b2 (solute carrier organic anion transporter family, member 1b2)
- Smad6 (SMAD family member 6)
- Star (steroidogenic acute regulatory protein)
- Sts (steroid sulfatase)
- Tbl1x (transducin beta like 1 X-linked)
- Tek (TEK receptor tyrosine kinase)
- Tgfb2 (transforming growth factor, beta 2)
- Tgfb3 (transforming growth factor, beta 3)
- Tgfbr1 (transforming growth factor, beta receptor I)
- Trim24 (tripartite motif-containing 24)
- Trim25 (tripartite motif-containing 25)
- Wbp2 (WW domain binding protein 2)
- Wnt7a (WNT family member 7A)
- Zfp366 (zinc finger protein 366)

Set: GOBP_RESPONSE_TO_ESTROGEN
response to estrogen
Exact source: GO:0043627
